Drug targets in DrugBank (Homo sapiens), drug, status and target genes

Serotonin (nutraceutical): HTR2C, HTR7, HTR1B, HTR2A, SLC6A4, SLC18A2, HTR1D, HTR5A, HTR6, HTR3A, HTR4, HTR1A, HTR2B, ADORA3, HTR3B
Tedatioxetine (status not stated): HTR2C
Tegaserod (approved, withdrawn): HTR2C, HTR4, HTR2B, HTR2A
Tramadol (approved): HTR2C, GRIN1, TACR1, OPRM1, SLC6A4, CHRM3, CHRM1, SCN2A, SLC6A2, OPRD1, ADRA2A, TRPV1, CHRNA7, OPRK1, ADORA1
Trimipramine (approved): HTR2C, DRD2, HTR2A, SLC6A4, ADRA1B, CHRM1, HTR1D, ADRA2B, HTR3A, ADRB1, SLC6A2, ADRA1A, ADRA2A, SLC6A3, HTR1A, DRD1, HRH1
Vabicaserin (status not stated): HTR2C, HTR2B
Viloxazine (approved, withdrawn): HTR2C, HRH2, MAOA, CHRM2, CHRM3, ADRA1B, CHRM1, CHRM4, ADRB2, SLC6A2, HTR2B, MAOB, HRH1
Volinanserin (status not stated): HTR2C, KCNH2, HTR2A
Yohimbine (approved): HTR2C, DRD3, ADRA2A, HTR2B, HTR1A, DRD2, HTR1B, HTR2A, ADRA2C, HTR1D, ADRA2B, KCNJ1
m-Chlorophenylpiperazine (status not stated): HTR2C, HTR2B, HTR7, HTR2A, HTR1E, HTR1D, HTR6
Alosetron (approved, withdrawn): HTR3A
Cilansetron (status not stated): HTR3A
DDP733 (status not stated): HTR3A
Dolasetron (approved): HTR3A
Granisetron (approved): HTR3A
Palonosetron (approved): HTR3A
Ramosetron (status not stated): HTR3A
Tropisetron (approved): HTR3A
Cinitapride (status not stated): HTR4, HTR1A, HTR2A
Cisapride (approved, withdrawn): HTR4, KCNH2, HTR2A, HTR3A
DA-6886 (status not stated): HTR4
Felcisetrag (status not stated): HTR4
Metoclopramide (approved): HTR4, DRD2, CHRM1, HTR3A
Mosapride (status not stated): HTR4
Naronapride (status not stated): HTR4
Ondansetron (approved, withdrawn): HTR4, HTR1A, HTR1B, OPRM1, HTR3A
PF-04995274 (status not stated): HTR4
Piboserod (status not stated): HTR4
Prucalopride (approved): HTR4
Relenopride (status not stated): HTR4
Renzapride (status not stated): HTR4, HTR3A
TD-2749 (status not stated): HTR4
Ticalopride (status not stated): HTR4, HTR3A
Velusetrag (status not stated): HTR4
Cerlapirdine (status not stated): HTR6
Diethyltryptamine (experimental, illicit): HTR6
Intepirdine (status not stated): HTR6
Latrepirdine (status not stated): HTR6, HRH1
PRX-07034 (status not stated): HTR6
SGS518 (status not stated): HTR6
